Gene set: BRAIN (part 3 of 3)
Species: Homo sapiens
Database: Enrichr library TISSUES Curated 2025
Set type: genes or proteins expressed in a tissue or cell type
Resource: https://tissues.jensenlab.org/Search

Genes, continued:
RAB11FIP2, RAB11FIP3, RAB11FIP4, RAB11FIP5, RAB13, RAB14, RAB15, RAB17, RAB18, RAB1A, RAB1B, RAB23, RAB24, RAB26, RAB27A, RAB27B, RAB28, RAB2A, RAB2B, RAB30, RAB31, RAB32, RAB33A, RAB33B, RAB34,
RAB35, RAB37, RAB39A, RAB39B, RAB3A, RAB3B, RAB3C, RAB3D, RAB3GAP2, RAB3IP, RAB40A, RAB40B, RAB40C, RAB42, RAB43, RAB4A, RAB4B, RAB5A, RAB5B, RAB5C, RAB6A, RAB6B, RAB7A, RAB8A, RAB8B,
RAB9A, RAB9B, RABAC1, RABEP1, RABGAP1, RABGEF1, RABGGTA, RABGGTB, RABIF, RABL6, RAC2, RACK1, RAD17, RAD21, RAD23A, RAD51, RAD51D, RAD52, RAD54L2, RADIL, RADX, RAI14, RALB, RALGAPA1, RALGAPA2,
RALGAPB, RALGDS, RALGPS1, RALY, RALYL, RAMP1, RAMP3, RAN, RANBP10, RANBP2, RANBP3L, RANGAP1, RAP1A, RAP1B, RAP1GAP, RAP1GAP2, RAP1GDS1, RAP2A, RAP2B, RAP2C, RAPGEF3, RAPGEF4, RAPGEF5, RAPGEF6, RAPH1,
RARA, RARG, RASA2, RASA3, RASA4, RASAL1, RASD1, RASGEF1A, RASGEF1C, RASGRF1, RASGRF2, RASGRP1, RASGRP2, RASIP1, RASL10A, RASL10B, RASL11B, RASL12, RASSF1, RASSF2, RASSF3, RASSF8, RAVER1, RAVER2, RBAK-RBAKDN,
RBBP4, RBBP5, RBBP6, RBBP9, RBFOX2, RBFOX3, RBM10, RBM11, RBM12, RBM15, RBM15B, RBM19, RBM22, RBM23, RBM24, RBM25, RBM26, RBM27, RBM33, RBM39, RBM4, RBM42, RBM47, RBM48, RBM4B,
RBM5, RBM6, RBM7, RBM8A, RBMXL2, RBMY1D, RBP7, RBSN, RBX1, RC3H1, RC3H2, RCAN2, RCAN3, RCBTB1, RCBTB2, RCC1, RCC2, RCCD1, RCE1, RCHY1, RCN1, RCN3, RCOR2, RCOR3, RCSD1,
RCVRN, RDH11, RDH12, RDH5, RDX, REC8, REEP1, REEP2, REEP5, RELCH, REM1, REPS1, REPS2, RERE, RERG, RERGL, RESF1, REST, RET, RETN, RETREG3, REV1, REV3L, REXO1, REXO2,
RFC4, RFC5, RFESD, RFLNA, RFPL1, RFPL2, RFPL3, RFT1, RFTN2, RFWD3, RFX2, RFX3, RFX4, RFX8, RFXAP, RGCC, RGL2, RGL4, RGMA, RGN, RGPD5, RGPD6, RGPD8, RGS11, RGS12,
RGS14, RGS16, RGS17, RGS18, RGS19, RGS20, RGS21, RGS3, RGS4, RGS5, RGS6, RGS7, RGS7BP, RGS8, RGS9BP, RHBDD1, RHBDD2, RHBDD3, RHBDF1, RHBDL3, RHBG, RHCE, RHEB, RHEBL1, RHOA,
RHOB, RHOBTB1, RHOBTB2, RHOBTB3, RHOC, RHOG, RHOQ, RHOT1, RHOU, RHPN1, RHPN2, RIBC1, RIC1, RIC3, RIC8B, RICTOR, RIGI, RILPL1, RIMBP2, RIMBP3, RIMKLB, RIMS1, RIMS2, RIMS3, RIN1,
RIN2, RINT1, RIOK1, RIOK3, RIPK1, RIPK3, RIPOR1, RIPOR2, RIPPLY3, RIT2, RLBP1, RLF, RLN2, RMDN2, RMDN3, RMI1, RMP64, RNASE12, RNASE13, RNASEH1, RNASEH2A, RNASEK, RND1, RND2, RND3,
RNF10, RNF103, RNF103-CHMP3, RNF11, RNF111, RNF112, RNF113A, RNF114, RNF121, RNF123, RNF126, RNF128, RNF13, RNF130, RNF135, RNF14, RNF141, RNF146, RNF148, RNF149, RNF150, RNF152, RNF157, RNF166, RNF167,
RNF168, RNF169, RNF170, RNF175, RNF180, RNF181, RNF182, RNF19A, RNF19B, RNF2, RNF20, RNF207, RNF208, RNF212, RNF213, RNF214, RNF220, RNF227, RNF25, RNF26, RNF34, RNF38, RNF4, RNF40, RNF44,
RNF5, RNF6, RNF7, RNF8, RNFT1, RNMT, RNPC3, RNPEP, RNPS1, RO60, ROBO1, ROBO2, ROBO4, ROCK1, ROCK2, ROGDI, ROM1, ROMO1, ROPN1L, RORA, RPAIN, RPAP1, RPAP2, RPE65, RPEL1,
RPF1, RPGRIP1, RPGRIP1L, RPH3A, RPL14, RPL15, RPL18, RPL18A, RPL19, RPL21, RPL22, RPL23, RPL26L1, RPL27, RPL28, RPL29, RPL3, RPL31, RPL35, RPL37A, RPL4, RPL41, RPL6, RPL7A, RPL7L1,
RPL9, RPLP0, RPLP1, RPLP2, RPN1, RPP21, RPP25, RPP30, RPP40, RPRD1B, RPRD2, RPRML, RPS13, RPS15, RPS16, RPS18, RPS2, RPS24, RPS26, RPS3, RPS3A, RPS4X, RPS6KA2, RPS6KA3, RPS6KA4,
RPS6KA5, RPS6KA6, RPS6KB2, RPS6KC1, RPS6KL1, RPS7, RPS9, RPSA, RPTOR, RPUSD3, RRAGA, RRAGD, RRAS, RRAS2, RRBP1, RREB1, RRM2B, RRN3, RRP12, RRP7A, RRP8, RRP9, RSAD1, RSBN1L, RSF1,
RSKR, RSL1D1, RSL24D1, RSPH1, RSPH10B2, RSPH4A, RSPH9, RSPO2, RSPO3, RSPRY1, RSRC2, RSRP1, RSU1, RTCA, RTCB, RTEL1, RTF1, RTL4, RTL8C, RTN2, RTN3, RTN4, RTN4IP1, RTN4R, RTN4RL1,
RTP1, RTP5, RTRAF, RUFY1, RUFY2, RUNDC1, RUNDC3A, RUNX1T1, RUSC1, RUSC2, RUVBL1, RWDD3, RXFP1, RXFP3, RXFP4, RXRA, RXRB, RYBP, RYR2, RYR3, S100A1, S100A10, S100A11, S100A5, S100A6,
S100A9, S100PBP, S1PR1, S1PR2, S1PR3, SAA2, SAC3D1, SACS, SAFB, SAFB2, SALL2, SAMD11, SAMD14, SAMD15, SAMD4A, SAMD9, SAMD9L, SAMHD1, SAMM50, SANBR, SAP18, SARAF, SARDH, SARM1, SARNP,
SARS1, SARS2, SART3, SASH1, SASS6, SATB1, SATB2, SAXO1, SAXO4, SAXO6, SBDS, SBF2, SBNO2, SBSPON, SC5D, SCAF4, SCAF8, SCAMP1, SCAMP3, SCAMP4, SCAMP5, SCAND1, SCAND3, SCAPER, SCARA3,
SCARB2, SCARF2, SCART1, SCCPDH, SCD, SCD5, SCFD1, SCFD2, SCG2, SCG3, SCG5, SCGB1D2, SCGB3A1, SCGN, SCHIP1, SCIMP, SCIN, SCLY, SCMH1, SCML1, SCN11A, SCN1A, SCN1B, SCN2A, SCN2B,
SCN3A, SCN3B, SCN4B, SCN5A, SCN8A, SCNN1B, SCNN1D, SCO1, SCO2, SCOC, SCRG1, SCRIB, SCRN1, SCRN3, SCRT1, SCYL1, SCYL2, SDC2, SDC3, SDC4, SDCBP, SDCBP2, SDCCAG8, SDE2, SDF2L1,
SDF4, SDHA, SDHAF1, SDHB, SDHC, SDHD, SDK1, SDK2, SDR16C5, SDR39U1, SEC11C, SEC13, SEC14L1, SEC14L2, SEC14L3, SEC14L5, SEC16A, SEC22B, SEC22C, SEC23A, SEC23IP, SEC24A, SEC24B, SEC24D, SEC31A,
SEC61B, SEC61G, SEC63, SECISBP2, SEL1L3, SELENBP1, SELENOI, SELENOM, SELENOO, SELENOP, SELENOT, SELENOW, SELPLG, SEM1, SEMA3A, SEMA3B, SEMA3E, SEMA3F, SEMA4B, SEMA4C, SEMA4D, SEMA4F, SEMA4G, SEMA5B, SEMA6A,
SEMA6B, SEMA6C, SEMA6D, SEMA7A, SENP2, SENP6, SENP7, SENP8, SEPSECS, SEPTIN11, SEPTIN12, SEPTIN2, SEPTIN3, SEPTIN4, SEPTIN5, SEPTIN7, SEPTIN9, SERBP1, SERF1A, SERF1B, SERGEF, SERINC1, SERINC4, SERINC5, SERP2,
SERPINA1, SERPINA2, SERPINA3, SERPINB2, SERPINB6, SERPINE2, SERPING1, SERPINH1, SERPINI1, SERTAD2, SERTAD4, SERTM1, SESN2, SESTD1, SET, SETBP1, SETD1B, SETD2, SETD3, SETD5, SETD6, SETD7, SETDB2, SETX, SEZ6,
SEZ6L, SEZ6L2, SF1, SF3B1, SF3B6, SFI1, SFMBT2, SFPQ, SFR1, SFRP1, SFRP4, SFRP5, SFSWAP, SFTPA2, SFTPB, SFXN5, SGCB, SGCE, SGIP1, SGK1, SGK3, SGMS1, SGPL1, SGPP1, SGPP2,
SGSM1, SGSM2, SGSM3, SH2B1, SH2B3, SH2D3C, SH2D4B, SH2D5, SH3BGRL, SH3BGRL2, SH3BP2, SH3BP5L, SH3D19, SH3GL1, SH3GL2, SH3GL3, SH3GLB1, SH3GLB2, SH3PXD2A, SH3PXD2B, SH3RF1, SH3RF2, SH3RF3, SH3TC2, SHANK1,
SHANK2, SHB, SHC2, SHC3, SHISA4, SHISA5, SHISA6, SHISA9, SHISAL1, SHKBP1, SHLD1, SHLD2, SHOC2, SHPK, SHPRH, SHROOM1, SHROOM4, SHTN1, SIAE, SIAH1, SIAH2, SIAH3, SIGLEC10, SIGLEC5, SIGLEC9,
SIGMAR1, SIK3, SIM2, SIN3A, SIN3B, SIPA1L1, SIPA1L2, SIPA1L3, SIRAL2, SIRPA, SIRPB1, SIRPD, SIRT2, SIRT5, SIRT7, SKAP2, SKIC3, SKIDA1, SLAIN1, SLAIN2, SLC10A1, SLC10A3, SLC10A4, SLC10A5, SLC11A2,
SLC12A4, SLC12A5, SLC12A6, SLC12A7, SLC13A3, SLC13A4, SLC13A5, SLC14A1, SLC15A2, SLC15A4, SLC16A1, SLC16A12, SLC16A14, SLC16A3, SLC16A4, SLC17A6, SLC17A7, SLC17A8, SLC18A1, SLC18A2, SLC18A3, SLC18B1, SLC19A1, SLC19A2, SLC19A3,
SLC1A1, SLC1A2, SLC1A3, SLC1A4, SLC1A6, SLC20A2, SLC22A1, SLC22A14, SLC22A15, SLC22A17, SLC22A8, SLC22A9, SLC23A1, SLC24A1, SLC24A3, SLC24A4, SLC24A5, SLC25A1, SLC25A11, SLC25A12, SLC25A16, SLC25A18, SLC25A21, SLC25A22, SLC25A23,
SLC25A24, SLC25A25, SLC25A27, SLC25A28, SLC25A29, SLC25A3, SLC25A30, SLC25A34, SLC25A37, SLC25A39, SLC25A42, SLC25A43, SLC25A44, SLC25A46, SLC25A48, SLC25A5, SLC25A51, SLC25A53, SLC25A6, SLC26A2, SLC26A4, SLC27A1, SLC27A3, SLC27A4, SLC27A6,
SLC29A4, SLC2A1, SLC2A12, SLC2A13, SLC2A14, SLC2A3, SLC2A5, SLC30A10, SLC30A3, SLC30A4, SLC30A5, SLC30A6, SLC30A7, SLC30A8, SLC32A1, SLC35B1, SLC35D1, SLC35D3, SLC35D4, SLC35E2B, SLC35E3, SLC35E4, SLC35F1, SLC35F3, SLC35G1,
SLC35G2, SLC35H1, SLC36A4, SLC37A2, SLC37A3, SLC38A1, SLC38A11, SLC38A2, SLC38A3, SLC38A5, SLC38A6, SLC38A7, SLC39A10, SLC39A12, SLC39A13, SLC39A14, SLC3A1, SLC41A3, SLC43A2, SLC44A2, SLC44A3, SLC44A5, SLC45A3, SLC45A4, SLC46A3,
SLC47A1, SLC47A2, SLC48A1, SLC4A1, SLC4A10, SLC4A11, SLC4A2, SLC4A3, SLC4A7, SLC4A8, SLC50A1, SLC5A10, SLC5A11, SLC5A4, SLC5A5, SLC5A6, SLC5A7, SLC60A1, SLC60A2, SLC61A1, SLC66A2, SLC67A2, SLC6A1, SLC6A11, SLC6A12,
SLC6A13, SLC6A15, SLC6A17, SLC6A3, SLC6A4, SLC6A6, SLC6A7, SLC6A8, SLC6A9, SLC71A1, SLC7A10, SLC7A14, SLC7A4, SLC7A8, SLC8A1, SLC8A2, SLC8A3, SLC9A5, SLC9A7, SLC9A8, SLC9B1, SLC9D1, SLCO1A2, SLCO1C1, SLCO2A1,
SLCO2B1, SLCO3A1, SLCO4A1, SLCO6A1, SLF1, SLFN12, SLFNL1, SLIT2, SLIT3, SLITRK1, SLITRK3, SLITRK4, SLITRK5, SLITRK6, SLMAP, SLPI, SLTM, SLX4, SLX9, SMAD3, SMAD4, SMAD7, SMAD9, SMAP1, SMAP2,
SMARCA2, SMARCA4, SMARCAD1, SMARCB1, SMARCC1, SMARCC2, SMARCE1, SMC1A, SMC3, SMC5, SMC6, SMCHD1, SMDT1, SMG1, SMG5, SMG6, SMG8, SMG9, SMIM12, SMIM15, SMIM17, SMIM18, SMIM22, SMIM29, SMIM3,
SMIM43, SMIM44, SMIM8, SMN1, SMN2, SMNDC1, SMOC1, SMOC2, SMOX, SMPD2, SMPD3, SMPD4, SMPX, SMTNL2, SMUG1, SMURF1, SMURF2, SMYD4, SMYD5, SNAP25, SNAP29, SNAP47, SNAP91, SNAPIN, SNCA,
SNCAIP, SNCB, SND1, SNN, SNPH, SNRK, SNRNP200, SNRNP35, SNRPB2, SNRPD3, SNRPE, SNRPF, SNRPG, SNRPN, SNTB2, SNTG1, SNTG2, SNUPN, SNX10, SNX13, SNX14, SNX15, SNX18, SNX19, SNX2,
SNX22, SNX25, SNX27, SNX29, SNX3, SNX32, SNX33, SNX5, SNX7, SOAT1, SOAT2, SOCS2, SOCS4, SOCS5, SOD2, SON, SORBS2, SORCS1, SORCS2, SORCS3, SORD, SORL1, SORT1, SOS1, SOS2,
SOSTDC1, SOX11, SOX12, SOX14, SOX15, SOX18, SOX2, SOX3, SOX30, SOX5, SOX8, SP140L, SP4, SP8, SPA17, SPACA4, SPAG16, SPAG6, SPAG9, SPART, SPAST, SPATA2, SPATA20, SPATA24, SPATA25,
SPATA2L, SPATA32, SPATA6L, SPATA7, SPATA9, SPATC1, SPATC1L, SPATS2L, SPCS3, SPDL1, SPECC1, SPECC1L, SPEF1, SPEF2, SPEG, SPEM1, SPG11, SPHK2, SPHKAP, SPICE1, SPIDR, SPIN2A, SPIN3, SPIN4, SPINDOC,
SPINK2, SPIRE1, SPIRE2, SPNS1, SPNS2, SPO11, SPOCD1, SPOCK1, SPOCK2, SPOCK3, SPON1, SPOPL, SPOUT1, SPPL2B, SPPL3, SPRED1, SPRED2, SPRN, SPRTN, SPRY2, SPRY3, SPRY4, SPRYD4, SPSB1, SPSB3,
SPSB4, SPTAN1, SPTBN1, SPTBN2, SPTBN4, SPTBN5, SPTLC1, SPTLC2, SPTLC3, SPTSSA, SPTSSB, SPTY2D1, SPZ1, SQOR, SQSTM1, SRARP, SRCAP, SRCIN1, SRD5A1, SREBF1, SRFBP1, SRGAP1, SRGAP2, SRI, SRP19,
SRP9, SRPK1, SRPK3, SRPRA, SRR, SRRD, SRRM2, SRRM4, SRRT, SRSF1, SRSF10, SRSF2, SRSF3, SRSF7, SRSF8, SRSF9, SRXN1, SS18L1, SSBP2, SSBP3, SSC5D, SSH1, SSH2, SSH3, SSPN,
SSR2, SSR3, SSR4, SST, SSTR1, SSX2IP, ST18, ST20-MTHFS, ST3GAL3, ST3GAL5, ST3GAL6, ST6GAL2, ST6GALNAC6, ST7L, ST8SIA2, ST8SIA3, ST8SIA4, ST8SIA5, STAC, STAC2, STAM, STAM2, STAMBP, STAMBPL1, STAP1,
STARD3NL, STARD4, STARD7, STARD9, STAT1, STAU1, STAU2, STEAP1B, STIM2, STIMATE, STIP1, STK11, STK11IP, STK16, STK24, STK25, STK26, STK35, STK39, STK4, STK40, STKLD1, STMN1, STMN2, STMN3,
STMN4, STOM, STOML1, STOML2, STON1, STON1-GTF2A1L, STON2, STOX1, STOX2, STPG1, STRA6, STRIP1, STRIP2, STRN3, STT3A, STUM, STX10, STX11, STX12, STX16, STX17, STX18, STX1A, STX1B, STX3,
STX6, STX7, STXBP1, STXBP3, STXBP5, STXBP5L, STXBP6, STYK1, SUCLG1, SUCLG2, SUCO, SUGP2, SUGT1, SULF1, SULF2, SULT1A1, SULT1A2, SULT1A3, SULT1A4, SULT4A1, SUMO1, SUMO2, SUN1, SUN2, SUN3,
SUPT16H, SUPT5H, SUPT6H, SUPT7L, SURF4, SUSD1, SUSD5, SUV39H1, SV2A, SV2B, SV2C, SVBP, SVOP, SWAP70, SWI5, SYBU, SYCE1, SYCP2, SYF2, SYMPK, SYN1, SYN2, SYN3, SYNCRIP, SYNDIG1,
SYNE1, SYNE2, SYNGAP1, SYNGR1, SYNGR3, SYNJ1, SYNJ2, SYNM, SYNPO, SYNPR, SYNRG, SYP, SYPL1, SYPL2, SYT1, SYT10, SYT12, SYT13, SYT14, SYT15, SYT16, SYT2, SYT3, SYT4, SYT5,
SYT9, SYTL2, SYVN1, SZT2, TAB1, TAB2, TAC1, TAC3, TAC4, TACC1, TACC2, TACO1, TACR1, TACR3, TADA1, TADA2B, TAF1, TAF11, TAF13, TAF1B, TAF5, TAF5L, TAF6, TAF7, TAF9,
TAFA1, TAFA2, TAFA3, TAFA4, TAFA5, TAGLN3, TALDO1, TAMM41, TANC1, TANC2, TANGO2, TANGO6, TANK, TAOK1, TAOK2, TARDBP, TARS1, TARS2, TARS3, TAS2R1, TAS2R10, TAS2R19, TAS2R31, TAS2R43, TAS2R5,
TAS2R50, TASOR, TASOR2, TASP1, TATDN2, TATDN3, TAX1BP1, TBC1D1, TBC1D10A, TBC1D10B, TBC1D10C, TBC1D12, TBC1D13, TBC1D14, TBC1D15, TBC1D16, TBC1D17, TBC1D19, TBC1D2, TBC1D20, TBC1D21, TBC1D22A, TBC1D22B, TBC1D23, TBC1D24,
TBC1D25, TBC1D2B, TBC1D30, TBC1D32, TBC1D3G, TBC1D3I, TBC1D3L, TBC1D4, TBC1D7, TBC1D8, TBC1D8B, TBC1D9, TBC1D9B, TBCB, TBCCD1, TBCD, TBCE, TBCEL, TBCK, TBL3, TBR1, TBX2, TBX3, TBX6, TBXAS1,
TCAF1, TCAF2, TCAIM, TCEA1, TCEA2, TCEAL2, TCEAL4, TCEAL5, TCEAL6, TCEAL7, TCEANC2, TCERG1L, TCF12, TCF19, TCF20, TCF25, TCF7L2, TCN2, TCP1, TCP10L, TCP11, TCP11L2, TCTN3, TDO2, TDRD5,
TDRD7, TDRKH, TDRP, TEAD2, TECPR1, TECPR2, TECR, TECTB, TEF, TEFM, TEK, TEKT1, TEKT2, TEKT3, TEKT5, TEKTL1, TELO2, TENM1, TENM2, TENM3, TENM4, TENT4A, TEP1, TEPSIN, TESK1,
TESK2, TESMIN, TESPA1, TET1, TET2, TET3, TEX13A, TEX19, TEX2, TEX26, TEX264, TEX29, TEX35, TEX44, TEX9, TF, TFAP4, TFE3, TFEB, TFEC, TFG, TFPI2, TFRC, TGFA, TGFB1I1,
TGFB2, TGFBR2, TGFBR3, TGFBRAP1, TGIF1, THADA, THAP1, THAP10, THAP11, THAP12, THAP2, THAP3, THAP4, THAP5, THAP9, THBD, THEMIS, THEMIS2, THG1L, THNSL1, THNSL2, THOC3, THOC5, THOP1, THPO,
THRA, THRAP3, THRB, THSD7A, THSD7B, THTPA, THY1, THYN1, TIAM1, TIAM2, TICAM1, TIGD1, TIGD6, TIGD7, TIMD4, TIMM10, TIMM17A, TIMM17B, TIMM23, TIMM44, TIMM50, TIMM8A, TIMM8B, TIMM9, TIMP4,
TIPARP, TIPE3, TIRAP, TJP2, TK2, TKFC, TKT, TKTL1, TLCD3B, TLCD4, TLCD5, TLDC2, TLE1, TLE2, TLE3, TLE4, TLE5, TLK1, TLL2, TLN1, TLN2, TLR1, TLR4, TLX2, TM7SF2,
TM9SF2, TM9SF4, TMBIM1, TMBIM6, TMC1, TMC2, TMC6, TMC7, TMCC1, TMCC2, TMCC3, TMCO1, TMCO2, TMCO4, TMCO5A, TMED10, TMED2, TMED4, TMED5, TMEFF2, TMEM102, TMEM106B, TMEM108, TMEM11, TMEM115,
TMEM116, TMEM120A, TMEM120B, TMEM126B, TMEM128, TMEM130, TMEM131L, TMEM132A, TMEM132B, TMEM132C, TMEM132D, TMEM132E, TMEM135, TMEM140, TMEM141, TMEM144, TMEM14A, TMEM14B, TMEM150B, TMEM150C, TMEM151A, TMEM151B, TMEM158, TMEM165, TMEM167A,
TMEM167B, TMEM168, TMEM169, TMEM17, TMEM170A, TMEM171, TMEM175, TMEM176B, TMEM178A, TMEM178B, TMEM179, TMEM181, TMEM182, TMEM183A, TMEM185A, TMEM185B, TMEM186, TMEM187, TMEM192, TMEM196, TMEM200A, TMEM200B, TMEM203, TMEM209, TMEM214,
TMEM216, TMEM219, TMEM220, TMEM222, TMEM223, TMEM229B, TMEM231, TMEM232, TMEM233, TMEM234, TMEM237, TMEM242, TMEM248, TMEM25, TMEM255A, TMEM258, TMEM26, TMEM260, TMEM266, TMEM268, TMEM273, TMEM35A, TMEM39A, TMEM39B, TMEM41B,
TMEM43, TMEM44, TMEM47, TMEM50A, TMEM53, TMEM54, TMEM59, TMEM59L, TMEM63A, TMEM63B, TMEM63C, TMEM65, TMEM67, TMEM68, TMEM74, TMEM87A, TMEM8B, TMEM9, TMEM94, TMEM95, TMEM97, TMEM98, TMF1, TMIE, TMIGD3,
TMOD1, TMOD2, TMOD3, TMPO, TMPPE, TMPRSS11E, TMPRSS4, TMPRSS5, TMPRSS6, TMPRSS9, TMSB10, TMSB15C, TMSB4Y, TMT1B, TMTC1, TMTC2, TMTC3, TMTC4, TMUB2, TMX1, TMX2, TMX3, TMX4, TNFAIP1, TNFAIP8,
TNFRSF11A, TNFRSF19, TNFRSF21, TNFRSF25, TNFRSF4, TNFSF10, TNFSF18, TNIK, TNK2, TNKS2, TNNC1, TNPO1, TNR, TNRC18, TNRC6A, TNRC6B, TNRC6C, TNS2, TNS3, TNS4, TNXB, TOB1, TOB2, TOE1, TOGARAM1,
TOM1, TOM1L2, TOMM20, TOMM40, TOMM70, TONSL, TOP1MT, TOP3A, TOR1A, TOR1AIP2, TOR1B, TOX, TOX2, TOX3, TOX4, TP53, TP53BP1, TP53BP2, TP53I13, TP53RK, TP53TG5, TPCN1, TPD52, TPD52L2, TPD52L3,
TPGS1, TPGS2, TPH1, TPH2, TPI1, TPK1, TPM1, TPM4, TPPP, TPPP2, TPPP3, TPR, TPRA1, TPRG1, TPRG1L, TPRN, TPST1, TPST2, TPT1, TPX2, TRA2B, TRADD, TRAF1, TRAF3, TRAF3IP3,
TRAF5, TRAFD1, TRAK1, TRAK2, TRAM1, TRAM1L1, TRAM2, TRAP1, TRAPPC10, TRAPPC13, TRAPPC14, TRAPPC2L, TRAPPC4, TRAPPC8, TRAPPC9, TREM2, TREML4, TRH, TRHR, TRIAP1, TRIB1, TRIL, TRIM11, TRIM13, TRIM17,
TRIM2, TRIM23, TRIM26, TRIM3, TRIM33, TRIM35, TRIM36, TRIM37, TRIM44, TRIM5, TRIM52, TRIM6-TRIM34, TRIM65, TRIM66, TRIM67, TRIM68, TRIM69, TRIM8, TRIM9, TRIML2, TRIO, TRIOBP, TRIP11, TRIR, TRMT10B,
TRMT112, TRMT2B, TRMT5, TRMT6, TRMT61B, TRMT9B, TRMU, TRNAU1AP, TRNT1, TRO, TRPC1, TRPC3, TRPC5, TRPC7, TRPM2, TRPM3, TRPM4, TRPT1, TRPV1, TRPV2, TRUB2, TSBP1, TSC2, TSC22D1, TSC22D2,
TSC22D3, TSEN34, TSEN54, TSFM, TSHZ1, TSHZ3, TSKS, TSLIG3A, TSLIG3B, TSLIG3C, TSLP, TSNARE1, TSNAX, TSPAN10, TSPAN11, TSPAN12, TSPAN13, TSPAN14, TSPAN16, TSPAN7, TSPO, TSPOAP1, TSPYL1, TSPYL2, TSPYL4,
TSPYL5, TSR1, TSSC4, TSSK1B, TSSK3, TTBK1, TTBK2, TTC1, TTC14, TTC19, TTC21B, TTC28, TTC3, TTC38, TTC39A, TTC39B, TTC39C, TTC4, TTC7A, TTC8, TTC9, TTF2, TTI1, TTL, TTLL1,
TTLL10, TTLL11, TTLL7, TTR, TTYH1, TTYH2, TTYH3, TUB, TUBA1A, TUBA1B, TUBA1C, TUBA4A, TUBA8, TUBAL3, TUBB, TUBB2A, TUBB2B, TUBB3, TUBB4A, TUBB4B, TUBB8, TUBG2, TUBGCP2, TUBGCP3, TUBGCP5,
TUBGCP6, TUFM, TULP2, TULP4, TUSC2, TUT7, TVP23A, TVP23B, TWF1, TWIST1, TWNK, TXLNA, TXLNG, TXN2, TXNDC11, TXNDC12, TXNDC16, TXNDC2, TXNDC9, TXNIP, TXNL1, TXNL4A, TXNRD1, TXNRD3, TYRO3,
TYROBP, TYSND1, TYW1B, TYW3, TYW5, U2AF1, U2AF1L4, U2SURP, UACA, UBA1, UBA2, UBA6, UBAC2, UBAP1, UBASH3B, UBB, UBC, UBE2A, UBE2B, UBE2D2, UBE2D3, UBE2D4, UBE2E1, UBE2E2, UBE2F,
UBE2G1, UBE2I, UBE2J2, UBE2K, UBE2L3, UBE2L6, UBE2N, UBE2O, UBE2Q1, UBE2Q2, UBE2U, UBE2V1, UBE2W, UBE2Z, UBE3A, UBE3B, UBE4B, UBL3, UBL4A, UBL4B, UBLCP1, UBN2, UBOX5, UBP1, UBQLN1,
UBQLN2, UBQLN3, UBQLN4, UBR1, UBR2, UBR3, UBR4, UBR5, UBXN7, UCHL1, UCHL3, UCK1, UCMA, UEVLD, UFD1, UFL1, UFM1, UFSP1, UGGT2, UGT2A2, UGT8, UHRF2, UIMC1, ULBP1, ULK1,
ULK2, ULK3, ULK4, UMPS, UNC13A, UNC13C, UNC45A, UNC50, UNC5A, UNC5B, UNC5C, UNC5D, UNC79, UNC80, UNC93B1, UNK, UPF2, UPF3A, UPK3B, UPP2, UPRT, UQCC1, UQCC2, UQCR11, UQCRC1,
UQCRC2, UQCRFS1, UQCRQ, URB1, UROS, USF3, USP1, USP11, USP12, USP14, USP15, USP18, USP19, USP20, USP21, USP22, USP24, USP25, USP28, USP32, USP33, USP34, USP35, USP36, USP37,
USP38, USP39, USP4, USP43, USP45, USP46, USP48, USP54, USP6, USP6NL, USP8, USP9X, USP9Y, UST, UTP11, UTP23, UTP4, UTS2B, UTS2R, UVSSA, UXT, VAC14, VAMP1, VAMP2, VAMP7,
VANGL2, VAPB, VARS2, VASH1, VASH2, VASP, VAT1, VAT1L, VAV2, VAX1, VBP1, VCAN, VCP, VCPIP1, VCPKMT, VDAC1, VDAC2, VEGFB, VEPH1, VEZT, VGLL4, VHL, VILL, VIM, VIPR1,
VIPR2, VIRMA, VKORC1, VMA12, VMA22, VN1R1, VOPP1, VPS11, VPS13A, VPS13B, VPS16, VPS18, VPS25, VPS26A, VPS26C, VPS29, VPS35, VPS36, VPS37A, VPS37C, VPS39, VPS41, VPS45, VPS50, VPS52,
VPS72, VPS8, VRK1, VRK3, VSIG10L, VSIG4, VSIR, VSNL1, VSTM2A, VSTM2L, VSTM4, VTA1, VTI1B, VTN, VWA2, VWA3A, VWA3B, VWA8, VWC2, VWC2L, VXN, WAC, WARS2, WASF3, WASHC1,
WASHC2C, WASHC4, WASL, WBP2, WBP2NL, WBP4, WDFY1, WDFY3, WDFY4, WDHD1, WDPCP, WDR1, WDR11, WDR13, WDR18, WDR19, WDR33, WDR35, WDR36, WDR37, WDR44, WDR45, WDR47, WDR48, WDR49,
WDR54, WDR59, WDR5B, WDR6, WDR7, WDR70, WDR73, WDR82, WDR83OS, WDR90, WDR91, WDR93, WDSUB1, WDTC1, WEE1, WFDC6, WFDC9, WFIKKN1, WFS1, WHAMM, WHRN, WIF1, WIPF2, WIZ, WNK3,
WNT10A, WNT10B, WNT11, WNT2, WNT4, WNT7A, WNT8B, WRAP53, WSB1, WSB2, WSCD1, WSCD2, WTAP, WWC1, WWC2, WWC3, WWP1, WWP2, WWTR1, XAB2, XIAP, XKR4, XKRX, XPC, XPO1,
XPO4, XPO5, XPO6, XPO7, XRCC2, XRCC6, XRN1, YAE1, YAF2, YAP1, YARS1, YBX2, YDJC, YEATS2, YES1, YIF1A, YIPF1, YJEFN3, YJU2, YLPM1, YME1L1, YOD1, YPEL1, YPEL4, YTHDC1,
YTHDC2, YWHAE, YWHAG, YWHAH, YWHAQ, YWHAZ, YY1, YY1AP1, ZACN, ZAP70, ZBED1, ZBED4, ZBED5, ZBED8L, ZBTB1, ZBTB10, ZBTB16, ZBTB17, ZBTB18, ZBTB2, ZBTB21, ZBTB22, ZBTB24, ZBTB26, ZBTB33,
ZBTB34, ZBTB37, ZBTB39, ZBTB4, ZBTB40, ZBTB41, ZBTB42, ZBTB43, ZBTB44, ZBTB47, ZBTB49, ZBTB5, ZBTB7A, ZBTB8A, ZBTB8B, ZC3H11A, ZC3H12B, ZC3H12C, ZC3H13, ZC3H15, ZC3H18, ZC3H3, ZC3H4, ZC3H6, ZC3H7B,
ZC3HAV1, ZC3HAV1L, ZC4H2, ZCCHC10, ZCCHC12, ZCCHC14, ZCCHC2, ZCCHC24, ZCCHC4, ZCCHC7, ZCCHC8, ZCCHC9, ZCRB1, ZDBF2, ZDHHC14, ZDHHC15, ZDHHC16, ZDHHC17, ZDHHC2, ZDHHC22, ZDHHC4, ZDHHC5, ZDHHC8, ZDHHC9, ZEB1,
ZEB2, ZFAND2A, ZFAND2B, ZFAND6, ZFAT, ZFC3H1, ZFHX2, ZFP1, ZFP14, ZFP2, ZFP28, ZFP3, ZFP30, ZFP37, ZFP62, ZFP82, ZFP90, ZFR, ZFR2, ZFTRAF1, ZFYVE1, ZFYVE16, ZFYVE21, ZFYVE26, ZFYVE27,
ZFYVE28, ZFYVE9, ZGLP1, ZGPAT, ZGRF1, ZHX2, ZHX3, ZIC1, ZIC2, ZIC3, ZIC4, ZIM2, ZIM3, ZKSCAN1, ZKSCAN2, ZKSCAN5, ZKSCAN7, ZMAT1, ZMAT4, ZMIZ1, ZMIZ2, ZMPSTE24, ZMYM2, ZMYM3, ZMYM4,
ZMYM5, ZMYM6, ZMYND10, ZMYND11, ZMYND19, ZMYND8, ZNF10, ZNF107, ZNF12, ZNF133, ZNF134, ZNF135, ZNF138, ZNF143, ZNF154, ZNF155, ZNF157, ZNF160, ZNF169, ZNF17, ZNF175, ZNF18, ZNF180, ZNF189, ZNF19,
ZNF195, ZNF197, ZNF2, ZNF202, ZNF207, ZNF211, ZNF212, ZNF213, ZNF214, ZNF219, ZNF22, ZNF221, ZNF223, ZNF229, ZNF23, ZNF233, ZNF234, ZNF239, ZNF25, ZNF250, ZNF251, ZNF260, ZNF263, ZNF266, ZNF273,
ZNF274, ZNF276, ZNF28, ZNF280D, ZNF282, ZNF283, ZNF284, ZNF285, ZNF286A, ZNF287, ZNF292, ZNF300, ZNF311, ZNF317, ZNF318, ZNF319, ZNF32, ZNF320, ZNF322, ZNF324, ZNF324B, ZNF329, ZNF333, ZNF337, ZNF34,
ZNF346, ZNF347, ZNF35, ZNF354A, ZNF354B, ZNF362, ZNF365, ZNF382, ZNF384, ZNF385B, ZNF385C, ZNF391, ZNF396, ZNF398, ZNF407, ZNF41, ZNF410, ZNF415, ZNF417, ZNF418, ZNF419, ZNF423, ZNF426, ZNF43, ZNF431,
ZNF432, ZNF436, ZNF439, ZNF44, ZNF442, ZNF445, ZNF451, ZNF454, ZNF460, ZNF461, ZNF462, ZNF469, ZNF470, ZNF471, ZNF473, ZNF474, ZNF48, ZNF480, ZNF483, ZNF485, ZNF488, ZNF490, ZNF491, ZNF492, ZNF493,
ZNF497, ZNF500, ZNF501, ZNF506, ZNF507, ZNF510, ZNF511, ZNF512, ZNF512B, ZNF513, ZNF518A, ZNF521, ZNF524, ZNF525, ZNF526, ZNF527, ZNF528, ZNF529, ZNF530, ZNF532, ZNF536, ZNF540, ZNF547, ZNF550, ZNF557,
ZNF558, ZNF563, ZNF564, ZNF565, ZNF566, ZNF567, ZNF568, ZNF569, ZNF570, ZNF573, ZNF574, ZNF577, ZNF582, ZNF584, ZNF585B, ZNF587, ZNF592, ZNF593, ZNF594, ZNF596, ZNF597, ZNF599, ZNF600, ZNF606, ZNF608,
ZNF609, ZNF610, ZNF611, ZNF615, ZNF618, ZNF620, ZNF621, ZNF623, ZNF624, ZNF629, ZNF630, ZNF638, ZNF639, ZNF641, ZNF644, ZNF646, ZNF649, ZNF652, ZNF653, ZNF655, ZNF658, ZNF660, ZNF662, ZNF664, ZNF665,
ZNF668, ZNF672, ZNF674, ZNF680, ZNF681, ZNF682, ZNF684, ZNF687, ZNF688, ZNF69, ZNF691, ZNF696, ZNF700, ZNF704, ZNF706, ZNF707, ZNF708, ZNF709, ZNF710, ZNF711, ZNF714, ZNF721, ZNF74, ZNF747, ZNF75D,
ZNF761, ZNF764, ZNF765, ZNF766, ZNF771, ZNF772, ZNF776, ZNF777, ZNF785, ZNF786, ZNF792, ZNF793, ZNF804A, ZNF804B, ZNF813, ZNF821, ZNF83, ZNF835, ZNF836, ZNF839, ZNF84, ZNF845, ZNF846, ZNF860, ZNF862,
ZNF92, ZNF93, ZNFX1, ZNG1A, ZNG1B, ZNRF3, ZP2, ZP3, ZPR1, ZRANB2, ZRSR2, ZSCAN1, ZSCAN12, ZSCAN18, ZSCAN2, ZSCAN20, ZSCAN25, ZSCAN4, ZSWIM3, ZSWIM5, ZSWIM6, ZSWIM8, ZXDA, ZXDB, ZYG11B,
ZZEF1, ZZZ3
